Relations of Homo sapiens BID in curated interaction databases, through Pathway Commons

BID interacts with AHCYL1 (IntAct/BioGRID) [PMID 25416956]; ARHGDIA (BioGRID) [PMID 15659383]; ARL6IP6 (IntAct/BioGRID) [PMID 28514442, 33961781]; ATF2 (BIND) [PMID 15546613]; ATM (BIND) [PMID 16122425, 16122426]; ATR (BIND) [PMID 16122425, 16122426]; BAG3 (BioGRID) [PMID 23824909]; BAK1 (IntAct/DIP/BioGRID/HPRD) [PMID 10950869, 12624108, 23604079, 23782464, 25408501]; BAX (BIND/IntAct/DIP/BioGRID/HPRD) [PMID 12624108, 15574335, 17289999, 17520191, 20956295, 23374347 and 1 more]; BCL2 (BIND/IntAct/DIP/BioGRID/HPRD) [PMID 9463381, 9727491, 12624108, 15520201, 15574335, 15694340 and 4 more]; BCL2A1 (BIND/IntAct/BioGRID/HPRD) [PMID 11929871, 15694340, 16697956]; BCL2L1 (BIND/IntAct/DIP/BioGRID/HPRD) [PMID 14963330, 15353804, 15574335, 15694340, 15721256, 16697956 and 6 more]; BCL2L11 (IntAct) [PMID 23374347]; BCL2L2 (BIND/IntAct/BioGRID/HPRD) [PMID 15694340, 16697956, 17289999, 28514442, 33961781]; BCL2L2-PABPN1 (BIND/IntAct/BioGRID/HPRD) [PMID 15694340, 16697956, 17289999, 28514442, 33961781]; BNC1 (BIND) [PMID 15694340]; C1orf198 (BioGRID) [PMID 31536960]; CAPN1 (HPRD) [PMID 12000759]; CAPN2 (BioGRID) [PMID 12000759]; CASP1 (HPRD) [PMID 9727491]; CASP10 (BioGRID/HPRD) [PMID 15659383, 15772077]; CASP2 (BioGRID/HPRD) [PMID 11399776, 11832478]; CASP3 (IntAct/DIP/BioGRID/HPRD) [PMID 10364179, 11399776, 18723680]; CASP8 (BioGRID/HPRD) [PMID 9727491, 11832478, 15659383]; CAV1 (IntAct/BioGRID) [PMID 21382479].
BID interacts with CBX5 (BioGRID) [PMID 31536960]; CDC5L (IntAct/BioGRID) [PMID 20467437]; CDC6 (BIND) [PMID 15574335]; CRMP1 (IntAct/BioGRID) [PMID 21900206]; CRNKL1 (IntAct/BioGRID) [PMID 21900206]; CSNK1A1 (HPRD) [PMID 11583622]; CSNK1E (IntAct/BioGRID/HPRD) [PMID 11583622, 25241761]; CSNK2A1 (HPRD) [PMID 11583622]; CSNK2A2 (HPRD) [PMID 11583622]; CSNK2B (HPRD) [PMID 11583622]; DDAH2 (BioGRID) [PMID 31536960]; DDIT4L (IntAct/BioGRID) [PMID 32296183]; DENND4A (BIND) [PMID 14980218]; E2F1 (BIND) [PMID 11799066, 11799067]; E2F4 (BIND) [PMID 11799066, 11799067, 15525513, 15782160]; ERG28 (IntAct/BioGRID) [PMID 21900206]; ESR1 (BIND) [PMID 16009131]; EZR (BioGRID) [PMID 15659383]; FADD (IntAct/BioGRID) [PMID 15659383, 25241761]; FAS (IntAct/BioGRID) [PMID 15659383, 25241761]; FASLG (IntAct/BioGRID) [PMID 15659383, 25241761]; FBN3 (IntAct/BioGRID) [PMID 21900206]; FCGR2A (BioGRID) [PMID 26186194, 33961781]; FOXA1 (BIND) [PMID 16009131]; FOXK1 (BioGRID) [PMID 31536960].
BID interacts with GAPDH (IntAct/BioGRID) [PMID 21900206]; GATD3 (BioGRID) [PMID 31536960]; GBP2 (IntAct/BioGRID) [PMID 21900206]; GIPC1 (BioGRID) [PMID 31536960]; GSX1 (BioGRID) [PMID 33961781]; GZMB (BioGRID/HPRD) [PMID 9727491, 17283187]; H3-4 (BIND) [PMID 15680324]; HEATR6 (BIND) [PMID 16009131]; HINT1 (BioGRID) [PMID 31536960]; HSD17B10 (IntAct/BioGRID) [PMID 29128334]; ITCH (BioGRID) [PMID 20392206]; JUN (BIND) [PMID 15546613]; LMNB1 (HPRD) [PMID 12624108]; MAPK8 (BioGRID) [PMID 15659383]; MBD5 (IntAct/BioGRID) [PMID 28514442, 33961781]; MCL1 (IntAct/DIP/BioGRID/HPRD) [PMID 15637055, 15694340, 16697956, 19074266, 21613222, 27159560 and 1 more]; MOV10 (BioGRID) [PMID 22658674]; MPST (BioGRID) [PMID 31536960]; MSN (BioGRID) [PMID 15659383]; MTCH2 (BioGRID) [PMID 33783314]; NPM1 (BioGRID) [PMID 34079125]; NUDT6 (BioGRID) [PMID 33961781]; NUP93 (BioGRID) [PMID 31536960]; NXF1 (BioGRID) [PMID 22658674]; PACS2 (BIND) [PMID 15692567].
BID interacts with PLEKHA4 (BioGRID) [PMID 31091453]; PLEKHM1 (IntAct/BioGRID) [PMID 21900206]; POLR2A (BIND) [PMID 15899964, 16009131]; RAB11FIP5 (BioGRID) [PMID 31536960]; RARA (BioGRID) [PMID 34079125]; RBL2 (BIND) [PMID 15525513]; RBM48 (IntAct/BioGRID) [PMID 21900206]; REL (IntAct/BioGRID) [PMID 25416956]; RELA (BIND) [PMID 14527995]; RHOA (IntAct/BioGRID) [PMID 15659383, 25241761]; RIGI (BioGRID) [PMID 32513696]; RPA1 (BioGRID) [PMID 21859891]; RPA2 (BioGRID) [PMID 21859891]; S100G (BIND) [PMID 16122425, 16122426]; SETDB1 (IntAct/BioGRID) [PMID 21900206]; SP1 (BIND) [PMID 14980218]; SQSTM1 (BioGRID) [PMID 23333919]; SUMO1 (BioGRID) [PMID 31536960]; TAF1 (BIND) [PMID 15899964]; TBCA (BioGRID) [PMID 31536960]; TLE1 (IntAct/BioGRID) [PMID 21900206]; TNFRSF10B (BioGRID) [PMID 15659383]; TNFRSF1A (BioGRID) [PMID 15659383]; TP53 (BIND) [PMID 14980218]; TPT1 (BioGRID) [PMID 31536960].
BID interacts with TRIM25 (BioGRID) [PMID 29117863]; TRIM67 (BioGRID) [PMID 36215168]; TUBB2B (IntAct/BioGRID) [PMID 21900206]; UBQLN2 (BioGRID) [PMID 22939629]; VCP (BioGRID) [PMID 23383273]; YWHAB (IntAct/HPRD) [PMID 12871587]; ZHX1 (IntAct/BioGRID) [PMID 21900206]; ZRANB1 (BioGRID) [PMID 35944360].
BID is in a complex with BCL2 (IntAct) [PMID 14634621, 14681455]; BCL2L1 (IntAct) [PMID 14634621, 14681455].